# PMC7300082-41598 2020 66556 MOESM11 ESM.xlsx-Supplementary Table 10-ETS2 ETS2

Organism: Homo sapiens
Source: Enrichr library Rummagene transcription factors
Set type: gene sets mined from supplementary tables of open-access papers
Resource: https://rummagene.com/

Genes (60):
- BGN (biglycan)
- OPN1LW (opsin 1, long wave sensitive)
- LUM (lumican)
- PLAUR (plasminogen activator, urokinase receptor)
- LOX (lysyl oxidase)
- DOP1A (DOP1 leucine zipper like protein A)
- GPD2 (glycerol-3-phosphate dehydrogenase 2)
- HMMR (hyaluronan mediated motility receptor)
- SEC31A (SEC31 homolog A, COPII component)
- ATF5 (activating transcription factor 5)
- CTAG1A (cancer/testis antigen 1A)
- YWHAH (tyrosine 3-monooxygenase/tryptophan 5-monooxygenase activation protein eta)
- INHBE (inhibin subunit beta E)
- UQCRC2 (ubiquinol-cytochrome c reductase core protein 2)
- LAMB3 (laminin subunit beta 3)
- RRM2B (ribonucleotide reductase regulatory TP53 inducible subunit M2B)
- IFI27 (interferon alpha inducible protein 27)
- CLTB (clathrin light chain B)
- TMPO (thymopoietin)
- CD247 (CD247 molecule)
- ASIC4 (acid sensing ion channel subunit family member 4)
- CSNK1E (casein kinase 1 epsilon)
- SRPRB (SRP receptor subunit beta)
- TIMP1 (TIMP metallopeptidase inhibitor 1)
- OPN1MW3 (opsin 1, medium wave sensitive 3)
- CKMT2 (creatine kinase, mitochondrial 2)
- CDKN1A (cyclin dependent kinase inhibitor 1A)
- AQP9 (aquaporin 9)
- TRIM33 (tripartite motif containing 33)
- DLG1 (discs large MAGUK scaffold protein 1)
- GPR19 (G protein-coupled receptor 19)
- STC2 (stanniocalcin 2)
- ACADS (acyl-CoA dehydrogenase short chain)
- IFI27L1 (interferon alpha inducible protein 27 like 1)
- HPRT1 (hypoxanthine phosphoribosyltransferase 1)
- FTL (ferritin light chain)
- GATA3 (GATA binding protein 3)
- LDB1 (LIM domain binding 1)
- IFI27L2 (interferon alpha inducible protein 27 like 2)
- FGD6 (FYVE, RhoGEF and PH domain containing 6)
- RPTOR (regulatory associated protein of MTOR complex 1)
- PTGES (prostaglandin E synthase)
- WNT7A (Wnt family member 7A)
- ZC2HC1C (zinc finger C2HC-type containing 1C)
- IFITM2 (interferon induced transmembrane protein 2)
- IFITM3 (interferon induced transmembrane protein 3)
- CBLB (Cbl proto-oncogene B)
- AKR1A1 (aldo-keto reductase family 1 member A1)
- DNAJB9 (DnaJ heat shock protein family (Hsp40) member B9)
- PDCD4 (programmed cell death 4)
- OPN1MW (opsin 1, medium wave sensitive)
- BNIP3L (BCL2 interacting protein 3 like)
- DAP (death associated protein)
- MCM5 (minichromosome maintenance complex component 5)
- TNFRSF1B (TNF receptor superfamily member 1B)
- CTAG1B (cancer/testis antigen 1B)
- OPN1MW2 (opsin 1, medium wave sensitive 2)
- GDF2 (growth differentiation factor 2)
- NINJ1 (ninjurin 1)
- TPTEP2-CSNK1E (TPTEP2-CSNK1E readthrough)

Study: PMC7300082
